Organism: Caenorhabditis elegans
Source: WormCat

Genes (38):
- gcy-23 (Receptor-type guanylate cyclase gcy-23)
- gcy-22 (Receptor-type guanylate cyclase gcy-22)
- gcy-33 (Soluble guanylate cyclase gcy-33;guanylate cyclase)
- gcy-21 (Receptor-type guanylate cyclase gcy-21)
- gcy-6 (Receptor-type guanylate cyclase gcy-6)
- gcy-31 (Soluble guanylate cyclase gcy-31;guanylate cyclase)
- gcy-20 (Receptor-type guanylate cyclase gcy-20)
- gcy-3 (Guanylate cyclase;Receptor-type guanylate cyclase gcy-3)
- gcy-11 (Receptor-type guanylate cyclase gcy-11)
- gcy-12 (Receptor-type guanylate cyclase gcy-12)
- magi-1 (Guanylate kinase;Membrane-associated guanylate kinase, WW and PDZ domain-containing protein 2;PDZ domain-containing protein)
- gcy-8 (Receptor-type guanylate cyclase gcy-8)
- magu-1 (MAGUK family)
- zoo-1 (Tight junction protein ZO-1)
- gcy-36 (Soluble guanylate cyclase gcy-36)
- gcy-9 (Receptor-type guanylate cyclase gcy-9)
- gcy-5 (Receptor-type guanylate cyclase gcy-5)
- gcy-28 (Receptor-type guanylate cyclase gcy-28)
- magu-2 (MAGUK p55 subfamily member 5)
- gcy-37 (Soluble guanylate cyclase gcy-37)
- gcy-15 (Receptor-type guanylate cyclase gcy-15)
- gcy-34 (Soluble guanylate cyclase gcy-34)
- gcy-4 (Receptor-type guanylate cyclase gcy-4)
- gcy-2 (pseudo)
- gcy-19 (Guanylate cyclase)
- gcy-18 (Receptor-type guanylate cyclase gcy-18)
- gcy-27 (Receptor-type guanylate cyclase gcy-27)
- magu-3 (Guanylate kinase-like domain-containing protein)
- gcy-32 (Soluble guanylate cyclase gcy-32)
- gcy-13 (Receptor-type guanylate cyclase gcy-13)
- gcy-7 (Guanylate cyclase;Receptor-type guanylate cyclase gcy-7)
- gcy-17 (Receptor-type guanylate cyclase gcy-17)
- gcy-14 (Receptor-type guanylate cyclase gcy-14)
- gcy-25 (Receptor-type guanylate cyclase gcy-25)
- guk-1 (guanylate kinase)
- gcy-35 (Guanylate cyclase domain-containing protein;Soluble guanylate cyclase gcy-35)
- daf-11 (Receptor-type guanylate cyclase daf-11;guanylate cyclase)
- gcy-1 (Receptor-type guanylate cyclase gcy-1)

Category: Signaling: heteromeric G protein: guanylyl cyclase
